PMC3118679__F7
Homo sapiens, Harmonizome dataset PFOCR Pathway Figure Associations 2024

Overall results depicted in the networks of AA and glucose transporters and mTOR, Jak2-Stat5, insulin, and AMPK signaling with log2 fold change at 60 relative to -15 d postpartum (Pathway Figure Optical Character Recognition, )

Study: PMC3118679
Link: https://pfocr.wikipathways.org/figures/PMC3118679__F7.html
Set type: pathway
Association: protein-pathway associations extracted from figures in published literature
Measurement: association by literature curation

Genes (24):
- CSN3 (casein kappa)
- EEF2 (eukaryotic translation elongation factor 2)
- EEF2K (eukaryotic elongation factor 2 kinase)
- EIF4E (eukaryotic translation initiation factor 4E)
- ELF3 (E74 like ETS transcription factor 3)
- ELL (elongation factor for RNA polymerase II)
- GSK3A (glycogen synthase kinase 3 alpha)
- INSR (insulin receptor)
- JAK2 (Janus kinase 2)
- LALBA (lactalbumin alpha)
- LARS2 (leucyl-tRNA synthetase 2, mitochondrial)
- MAPK14 (mitogen-activated protein kinase 14)
- PDK1 (pyruvate dehydrogenase kinase 1)
- PIK3C3 (phosphatidylinositol 3-kinase catalytic subunit type 3)
- RHEB (Ras homolog, mTORC1 binding)
- RPL22 (ribosomal protein L22)
- RPL23 (ribosomal protein L23)
- RPL4 (ribosomal protein L4)
- RPS6 (ribosomal protein S6)
- RS1 (retinoschisin 1)
- SLC1A1 (solute carrier family 1 member 1)
- TP53 (tumor protein p53)
- TSC1 (TSC complex subunit 1)
- TSC2 (TSC complex subunit 2)
